microRNA set: outer medullary collecting duct development (GO:0072060)
Species: Mus musculus
Database: miEAA, GO Annotations indirect mature

microRNAs (1):
mmu-miR-7b-5p
